Organism: Homo sapiens
Source: Enrichr library Rummagene kinases
Set type: gene sets mined from supplementary tables of open-access papers
Resource: https://rummagene.com/

Genes (39):
- KMT5B (lysine methyltransferase 5B)
- PRKX (protein kinase cAMP-dependent X-linked catalytic subunit)
- PRKY (protein kinase Y-linked (pseudogene))
- PRSS12 (serine protease 12)
- PTCHD1 (patched domain containing 1)
- PTEN (phosphatase and tensin homolog)
- PTPN11 (protein tyrosine phosphatase non-receptor type 11)
- RAB39B (RAB39B, member RAS oncogene family)
- RAI1 (retinoic acid induced 1)
- RAPGEF4 (Rap guanine nucleotide exchange factor 4)
- RBFOX1 (RNA binding fox-1 homolog 1)
- RELN (reelin)
- RIMS3 (regulating synaptic membrane exocytosis 3)
- RNF135 (ring finger protein 135)
- RPE65 (retinoid isomerohydrolase RPE65)
- RPGRIP1L (RPGRIP1 like)
- RPS6KA3 (ribosomal protein S6 kinase A3)
- SATB2 (SATB homeobox 2)
- SBF1 (SET binding factor 1)
- SCN1A (sodium voltage-gated channel alpha subunit 1)
- SCN2A (sodium voltage-gated channel alpha subunit 2)
- SEMA5A (semaphorin 5A)
- SEZ6L2 (seizure related 6 homolog like 2)
- SGSH (N-sulfoglucosamine sulfohydrolase)
- SHANK2 (SH3 and multiple ankyrin repeat domains 2)
- SHANK3 (SH3 and multiple ankyrin repeat domains 3)
- SLC22A10 (solute carrier family 22 member 10 (gene/pseudogene))
- SLC22A25 (solute carrier family 22 member 25)
- SLC22A9 (solute carrier family 22 member 9)
- SLC25A12 (solute carrier family 25 member 12)
- SLC6A4 (solute carrier family 6 member 4)
- SLC6A8 (solute carrier family 6 member 8)
- SLC9A6 (solute carrier family 9 member A6)
- SLCO1C1 (solute carrier organic anion transporter family member 1C1)
- SMC1A (structural maintenance of chromosomes 1A)
- ST8SIA2 (ST8 alpha-N-acetyl-neuraminide alpha-2,8-sialyltransferase 2)
- SYN1 (synapsin I)
- TBR1 (T-box brain transcription factor 1)
- TBX1 (T-box transcription factor 1)

Set: PMC4237056-Table1.PDF-4-PRKCB PRKCB
Study: PMC4237056
